Organism: Saccharomyces cerevisiae S288C
Source: Gene Ontology annotations
Aspect: biological process
Evidence codes: IGI genetic interaction; IMP mutant phenotype

Genes annotated directly (4):
- FMP45 (Fmp45p): acts upstream of or within, IGI with MRC1, PTC2, PPH3, RAD9 PMID:41386832; IMP PMID:41386832
- PPH3 (phosphoprotein phosphatase PP4 catalytic subunit PPH3): involved in, IMP PMID:16299494; IMP PMID:17517611
- PSY2 (Psy2p): involved in, IMP PMID:16299494; IMP PMID:17517611
- PSY4 (Psy4p): involved in, IMP PMID:16299494

GO term: negative regulation of mitotic DNA damage checkpoint
Any process that stops, prevents or reduces the frequency, rate or extent of mitotic DNA damage checkpoint.
Identifier: GO:1904290
Synonyms: down regulation of mitotic DNA damage checkpoint; down-regulation of mitotic DNA damage checkpoint; downregulation of mitotic DNA damage checkpoint
Parent terms: is a negative regulation of cell cycle process; is a positive regulation of mitotic cell cycle; is a regulation of mitotic DNA damage checkpoint; is a negative regulation of DNA damage checkpoint
Regulates: negatively regulates mitotic DNA damage checkpoint signaling
